# elevated

Organism: Homo sapiens
Source: Harmonizome dataset GeneRIF Biological Term Annotations
Set type: biological term
Association: gene-biological term associations from literature-supported statements describing functions of genes
Measurement: association by literature curation

Genes (1661):
A2M, AANAT, ABCA1, ABCA3, ABCA5, ABCA7, ABCB1, ABCB4, ABCC1, ABCC4, ABCC8, ABCG2, ABCG8, ABL1, ACACB, ACAN, ACAT1, ACE, ACE2, ACHE, ACKR3, ACP3, ACP5, ACSL5, ACTA2,
ADA, ADA2, ADAM10, ADAM12, ADAM17, ADAMTS1, ADAMTS13, ADAP1, ADAR, ADARB1, ADCY1, ADCY5, ADD1, ADGRE5, ADH1B, ADIPOQ, ADIPOR1, ADIPOR2, ADM, ADM2, ADORA2B, ADORA3, ADRA1A, ADRB1, ADRB3,
AFP, AGER, AGO2, AGR2, AGT, AGTR1, AHI1, AHSG, AIMP1, AKR1C1, AKR1C2, AKR1C3, AKT1, ALB, ALCAM, ALDH1A1, ALDH2, ALDH7A1, ALDOC, ALOX12, ALOX15, ALOX5, ALPL, AMACR, AMBP,
AMH, AMPD1, AMY1A, ANG, ANGPT1, ANGPT2, ANGPTL2, ANGPTL4, ANKK1, ANO1, ANO2, ANXA1, ANXA2, ANXA5, AOC3, APBA2, APEX1, APLN, APLP2, APOA1, APOA5, APOB, APOBEC2, APOBEC3F, APOBEC3G,
APOC1, APOC3, APOD, APOE, APOH, APOL1, APOM, APP, APTX, AQP1, AQP4, AQP9, AR, ARNT, ARRB1, ARRB2, ASAP1, ASAP3, ASIP, ATF3, ATF4, ATF5, ATF6, ATM, ATP1A1,
ATP1A2, ATP1A3, ATP1B3, ATP2A2, ATP5PF, ATR, AURKA, AURKB, AURKC, AVP, AVPR1B, AVPR2, AXL, AZGP1, AZU1, B2M, BACE1, BARD1, BAX, BBC3, BCAR1, BCCIP, BCHE, BCL10, BCL2,
BCL2A1, BCL2L1, BCL3, BCR, BDKRB2, BDNF, BGLAP, BGN, BHLHE40, BIRC2, BIRC5, BIRC6, BLTP2, BMI1, BMP10, BMP2, BMP4, BMP5, BMP7, BMX, BNIP3, BOK, BRAF, BRCA1, BRCA2,
BRIP1, BSG, BST2, BTG3, BUB1B, C19orf33, C1QTNF3, C3, C3AR1, C4A, C4B, C5, C5AR1, CA1, CA2, CA9, CACNA1G, CALCA, CALHM1, CALML5, CALR, CAMK1D, CAMK2A, CAMK2B, CAMP,
CAPN1, CAPN10, CASP1, CASP2, CASP3, CASR, CAT, CAV1, CAV2, CAV3, CBL, CBS, CBX7, CCL11, CCL15, CCL16, CCL17, CCL18, CCL2, CCL20, CCL21, CCL22, CCL23, CCL26, CCL3,
CCL4, CCL5, CCL7, CCL8, CCN1, CCN2, CCN3, CCN4, CCNB1, CCND1, CCNE1, CCNE2, CCNL1, CCR1, CCR2, CCR5, CCR6, CCR8, CCR9, CCRL2, CCT3, CD14, CD163, CD177, CD200,
CD209, CD24, CD274, CD276, CD34, CD36, CD38, CD4, CD40, CD40LG, CD44, CD47, CD53, CD55, CD58, CD59, CD69, CD70, CD80, CD81, CD83, CD86, CD8A, CD99, CDC20,
CDC25A, CDH1, CDH2, CDH5, CDK4, CDK5R1, CDK6, CDKL3, CDKN1A, CDKN1B, CDKN2A, CDKN2B-AS1, CDX2, CEACAM1, CEACAM5, CEACAM6, CEACAM8, CEBPA, CEBPB, CEL, CELF1, CENPA, CENPU, CERS2, CERS6,
CERT1, CETP, CFB, CFH, CFLAR, CFTR, CGA, CGB3, CGB5, CHAC1, CHAF1A, CHEK1, CHGA, CHI3L1, CHIT1, CHRM1, CHUK, CIAPIN1, CIP2A, CISD1, CISD2, CITED1, CKM, CKS1BP7, CKS2,
CLCA2, CLCN7, CLDN1, CLDN16, CLDN2, CLEC10A, CLEC11A, CLEC7A, CLIC1, CLIC4, CLU, CMA1, CNR1, CNTF, COCH, COL18A1, COL1A1, COL2A1, COL3A1, COL4A1, COMMD1, COMP, COMT, COPS5, COX15,
CP, CPA1, CPB2, CPD, CPSF6, CPT1A, CR1, CRACR2A, CREB1, CRH, CRHR1, CRP, CRYAA, CRYAB, CRYM, CSF1, CSF1R, CSF2, CSF3, CSK, CSNK2B, CST3, CSTB, CTCF, CTHRC1,
CTLA4, CTNNA1, CTNNB1, CTNNBIP1, CTRC, CTSB, CTSD, CTSG, CTSK, CTSL, CTSS, CTTN, CUX1, CX3CR1, CXADR, CXCL1, CXCL10, CXCL11, CXCL12, CXCL13, CXCL14, CXCL16, CXCL5, CXCL8, CXCL9,
CXCR2, CXCR3, CXCR4, CXCR5, CXCR6, CYBA, CYBB, CYCS, CYGB, CYP19A1, CYP1A1, CYP1A2, CYP1B1, CYP21A2, CYP24A1, CYP2C19, CYP2C9, CYP2D6, CYP2E1, CYP3A4, CYP3A5, DAB2IP, DAO, DAPK1, DARS2,
DBP, DCK, DCN, DDAH1, DDR1, DDX1, DDX6, DEFA1, DEFA3, DEFB103B, DEFB104A, DEFB4A, DEL22Q11.2, DES, DGKZ, DHCR24, DISC1, DKK1, DKK2, DKK3, DLC1, DLG4, DLG5, DLK1, DMD,
DNAJA3, DNASE1, DNM1L, DNMT1, DNMT3B, DPP4, DPYD, DRD2, DRD3, DRD4, DSG2, DSP, DUOX2, DUSP1, DUSP12, DUSP4, DYSF, E2F1, E2F2, E2F4, EBI3, EBNA1BP2, ECE1, ECM1, EDN1,
EDN3, EGF, EGFR, EGLN1, EGLN2, EGR1, EIF4B, EIF4E, EIF5A2, EIF6, ELAC2, ELANE, ELAVL4, ELK1, ELN, ELOVL6, ENG, ENO1, ENO2, ENPP1, ENPP2, ENTR1, EP300, EPAS1, EPHX1,
EPO, EPOR, ERBB2, ERBB3, ERBB4, ERCC1, ERCC2, ERCC5, ERG, ERV3-1, ERVW-1, ESR1, ESR2, ESRRA, ETS2, ETV1, ETV4, ETV6, EZH2, EZR, F11, F12, F2, F2RL1, F2RL2,
F3, F5, F7, F8, F9, FAAH, FABP2, FABP3, FABP4, FABP7, FADD, FADS2, FAM107A, FANCB, FANCC, FAP, FAS, FASLG, FASN, FBLN1, FBN1, FBXO31, FCER1A, FCER2, FCGR1A,
FCGR3A, FCN1, FCN3, FER, FERMT2, FGA, FGB, FGF1, FGF19, FGF2, FGF21, FGF23, FGF3, FGF7, FGFBP2, FGFR1, FGFR2, FGFR3, FGFR4, FGG, FH, FHL1, FKBP11, FKBP5, FLG,
FLT1, FLT3, FLT3LG, FLT4, FMR1, FN1, FNDC5, FOLH1, FOLR1, FOS, FOSL1, FOXA1, FOXC1, FOXC2, FOXM1, FOXO1, FOXO3, FOXP3, FRAT1, FSHR, FST, FSTL1, FSTL3, FTH1, FTL,
FUT2, FUT3, FXYD1, G6PC2, G6PD, GABRA2, GAD1, GAD2, GALK1, GALR2, GALR3, GAPDH, GAS6, GAST, GATA1, GATA3, GATA4, GATD3, GATM, GC, GCG, GCH1, GCK, GCKR, GCNT1,
GDF15, GFAP, GGT1, GGT2P, GH1, GH2, GHR, GHRL, GIP, GJA1, GLC1L, GLI1, GLS, GMNN, GNAS, GNB3, GNLY, GOLM1, GOT1, GP1BA, GPAA1, GPC3, GPI, GPT, GPX1,
GRB7, GREM1, GRIA3, GRIN2A, GRK1, GRK2, GRK4, GRK5, GRK7, GRM1, GRM2, GRM5, GRP, GRPR, GSK3B, GSTM1, GSTP1, GSTT1, GZMA, GZMB, H19, HABP2, HAMP, HAPLN3, HAS1,
HAS2, HAS3, HAVCR1, HAVCR2, HBA1, HBB, HBEGF, HBG1, HCRT, HDAC3, HDAC7, HES1, HEXA, HEXB, HEXD, HFE, HGF, HIF1A, HJV, HLA-A, HLA-B, HLA-C, HLA-DRB1, HLA-DRB4, HLA-G,
HMGA2, HMGB1, HMOX1, HNF1A, HNRNPA1, HNRNPK, HOPX, HOTAIR, HOXA@, HP, HPD, HPGD, HPN, HPRT1, HPSE, HPX, HRAS, HSD11B1, HSD17B10, HSD3B1, HSF1, HSF2, HSP90AA1, HSPA12B, HSPA4,
HSPA5, HSPA8, HSPA9, HSPB1, HSPD1, HTR1A, HTR7, HTRA4, HYAL1, HYAL2, IAPP, ICAM1, ICAM2, ICOS, ID2, ID3, IDE, IDH1, IDH2, IDO1, IFN1@, IFNA1, IFNA2, IFNA21, IFNB1,
IFNG, IFNL1, IFNL2, IGF1, IGF1R, IGF2, IGF2BP1, IGF2BP2, IGFALS, IGFBP1, IGFBP2, IGFBP3, IGHA1, IGHE, IHH, IL10, IL10RA, IL11, IL12A, IL12B, IL13, IL13RA2, IL15, IL16, IL17A,
IL18, IL18BP, IL19, IL1A, IL1B, IL1R1, IL1RN, IL2, IL20, IL21, IL22, IL23A, IL24, IL25, IL26, IL27, IL2RA, IL3, IL33, IL33R, IL37, IL3RA, IL4, IL5, IL5RA,
IL6, IL6R, IL6ST, IL7, IL7R, ILK, INHA, INHBA, INPP5D, INS, INSR, IRF4, IRF5, IRF7, IRS1, IRS2, ISG15, ITGA2, ITGA2B, ITGA5, ITGA6, ITGAM, ITGAV, ITGB1, ITGB2,
ITGB3, ITGB4, ITLN1, ITPR2, JAK2, JUN, JUP, KATNA1, KCNJ11, KCNMA1, KCNQ1, KDM1A, KDM6B, KDR, KIF2C, KISS1, KIT, KITLG, KL, KLB, KLF4, KLF8, KLK1, KLK3, KLLN,
KLRB1, KLRC2, KLRK1, KPNA2, KPNB1, KRAS, KRT10, KRT13, KRT18, KRT19, KRT7, KSR1, KYAT1, L1CAM, LACRT, LAMB1, LAMC2, LAMTOR5, LAT, LBP, LCAT, LCN1, LCN2, LDHA, LDHAP1,
LDHB, LDHC, LDHD, LDLR, LEF1, LEP, LEPQTL1, LEPR, LGALS3, LGALS3BP, LGALS7, LGALS7B, LGALS9, LGR5, LHCGR, LIAS, LIF, LIN28B, LIN7C, LIPC, LIPE, LMNA, LPA, LPAR1, LPAR2,
LPAR3, LPAR4, LPAR5, LPL, LRP6, LRRK2, LTB4R2, LTBP1, LTBP2, LTC4S, LTF, LY75, LYN, MAD2L1, MAP2K1, MAP2K2, MAP2K4, MAP3K20, MAP3K3, MAP4K4, MAPK1, MAPK14, MAPK3, MAPK8, MAPKAPK2,
MAPT, MAX, MB, MBL2, MBL3P, MBNL1, MBP, MC1R, MCAM, MCL1, MCM3, MCM7, MDM2, MECOM, MECP2, MELK, MET, MFAP4, MGLL, MIA, MICA, MICB, MIEF1, MIF, MIR1-1,
MIR1-2, MIR10B, MIR122, MIR125B1, MIR1290, MIR133A1, MIR133B, MIR137, MIR141, MIR143, MIR145, MIR146A, MIR155, MIR16-1, MIR17, MIR181C, MIR196A1, MIR196A2, MIR196B, MIR199B, MIR202, MIR205, MIR21, MIR210, MIR221,
MIR222, MIR223, MIR26B, MIR27A, MIR29A, MIR30A, MIR31, MIR34A, MIR34C, MIR370, MIR382, MIR383, MIR423, MIR424, MIR499A, MIR503, MIR9-1, MIRLET7A1, MIRLET7B, MKI67, MKNK1, MLH1, MME, MMP1, MMP13,
MMP14, MMP2, MMP21, MMP26, MMP3, MMP7, MMP8, MMP9, MNX1, MPL, MPO, MRPS30, MRRF, MRTFA, MRTFB, MSH2, MSH6, MSLN, MST1R, MSTN, MT-ATP6, MTA1, MTA2, MTAP, MTDH,
MTHFR, MTM1, MTNR1A, MTNR1B, MTOR, MTR, MTRR, MTSS1, MTTP, MUC1, MUC16, MUC5AC, MUC5B, MYB, MYC, MYCN, MYD88, MYH2, MYO10, MYO6, NAIP, NAMPT, NAT1, NAT2, NBN,
NCEH1, NCOR1, NCOR2, NCR1, NCR2, NCR3, NDC80, NDRG1, NDUFS4, NEDD9, NEFH, NEFL, NEFM, NET1, NEWENTRY, NF1, NF2, NFE2, NFE2L2, NFKB1, NFKBIA, NFYC, NGF, NGFR, NIN,
NLRP3, NMT1, NOS1, NOS2, NOS3, NOTCH1, NOTCH3, NOX1, NOX4, NPC1, NPM1, NPPA, NPPB, NPPC, NPSR1, NPY, NPY1R, NPY5R, NR1H3, NR1I2, NR2F6, NR3C1, NR5A1, NRAS, NREP,
NRGN, NSA2, NT5E, NTF3, NTF4, NTN1, NTRK1, NTRK2, NTRK3, NUCB2, NUDCD1, NUDT1, OAZ2, OCLN, ODAM, ODC1, OGG1, OGT, OLR1, OPA1, OPRL1, OPTN, OR51E1, OR51E2, ORM1,
OSM, OXTR, P4HB, PACRG, PADI2, PAEP, PAK1, PAK3, PAPPA, PAPPA2, PARK7, PARP1, PASK, PAX6, PAX7, PAX8, PCA3, PCLAF, PCNA, PCNT, PCSK1, PCSK2, PCSK6, PCSK9, PDCD1,
PDCD4, PDE4B, PDE8B, PDGFB, PDGFD, PDK1, PDK3, PDYN, PEA15, PEBP1, PEG10, PELP1, PENK, PEPD, PF4, PFKP, PGAM1, PGF, PGR, PGRMC1, PHF8, PHLPP2, PHYH, PIAS1, PICK1,
PIGR, PIK3CB, PIK3CG, PIN1, PIP4K2A, PIP5KL1, PKM, PLA2G2A, PLA2G7, PLAT, PLAU, PLAUR, PLCE1, PLD1, PLD2, PLEC, PLG, PLIN1, PLK1, PLOD2, PLTP, PMAIP1, PNOC, PNP, PNPLA2,
PNPLA3, PODXL, POLD1, POLR2A, POLR2F, POMC, PON1, PON3, POSTN, PPARG, PPARGC1A, PPP1R13L, PPP2CA, PPP2R2B, PPP5C, PRAF2, PRAME, PRDX1, PRDX2, PRDX3, PRDX4, PRDX6, PRF1, PRG2, PRKAA2,
PRKACA, PRKAR1A, PRKAR2A, PRKCA, PRKCB, PRKCD, PRKCH, PRKCZ, PRKDC, PRKG1, PRKN, PRL, PRLR, PRMT1, PRNP, PROC, PROCR, PROK1, PROK2, PROKR1, PROM1, PROS1, PROZ, PRPF19, PRSS1,
PRSS8, PRTN3, PSD, PSEN1, PSEN2, PSIP1, PSMB9, PSMD9, PTAFR, PTCH1, PTEN, PTGDS, PTGER2, PTGER4, PTGS1, PTGS2, PTH, PTH1R, PTHLH, PTK2, PTN, PTP4A3, PTPN1, PTPN11, PTPN12,
PTPN22, PTPN6, PTPRA, PTPRC, PTPRJ, PTTG1, PTTG2, PTX3, PYY, QTMAN, RAB10, RAB38, RAB4A, RAC1, RAC2, RACK1, RAD51, RAF1, RAG1, RARRES2, RASSF1, RB1, RBBP9, RBM5, RBP4,
RCOR1, RDX, RECQL4, RELA, REN, RET, RETN, RGS1, RGS19, RGS2, RGS5, RHOA, RHOB, RHOBTB2, RHOC, RICTOR, RIGI, RIOX2, RIPK2, RMDN3, RNASE2, RNASE3, RNF20, RNLS, ROCK1,
RPS27L, RPS6KA1, RRM1, RTN3, RTN4, RUNX1, RUNX1T1, RUNX2, RXRA, S100A1, S100A12, S100A6, S100A8, S100A9, S100B, S100P, S1PR1, SAA1, SACK1B, SCD, SCGB1A1, SCGB2A2, SCN1B, SCN5A, SCNN1B,
SCNN1G, SCUBE1, SDC1, SDHB, SELE, SELENBP1, SELENOP, SELL, SELP, SEMA3A, SEMA3B, SEMA3F, SEMA4D, SEMG1, SERPINA1, SERPINA12, SERPINB2, SERPINB3, SERPINB4, SERPINE1, SERPINE2, SERPINF1, SERPING1, SERPINI1, SETX,
SFN, SFRP1, SFRP4, SFTPA1, SFTPB, SFTPC, SFTPD, SGPP1, SHBG, SHC1, SHH, SHOX2, SIRT1, SIRT2, SIX1, SKP2, SLC11A2, SLC16A2, SLC16A4, SLC1A5, SLC20A1, SLC22A1, SLC22A12, SLC22A2, SLC25A13,
SLC25A4, SLC26A1, SLC27A3, SLC2A1, SLC2A12, SLC2A3, SLC2A4, SLC30A10, SLC31A1, SLC3A2, SLC40A1, SLC6A3, SLC6A4, SLC7A1, SLC7A5, SLCO1B3, SMAD1, SMAD3, SMAD4, SMTN, SNAI1, SNAI2, SNAP25, SNCA, SNRPE,
SOAT2, SOCS1, SOCS3, SOCS4, SOD1, SOD2, SOD3, SORL1, SOST, SOX2, SOX4, SOX8, SOX9, SP1, SPAG16, SPAM1, SPATA17, SPEN, SPHK1, SPI1, SPINK1, SPINK2, SPN, SPP1, SRC,
SRD5A1, SRD5A2, SREBF1, SREBF2, SRGN, SRR, SSB, ST14, ST2, STAT1, STAT3, STAT5B, STC1, STC2, STING1, STK11, STK3, STMN1, STN1, STOML2, STXBP1, SULT1A1, SULT2A1, SULT2B1, SUMO1,
SUMO2, SUMO3, SYK, SYVN1, TAC1, TAC3, TACR3, TACSTD2, TAF15, TAGAP, TARDBP, TBCE, TBP, TBX21, TCF4, TCF7L2, TCN1, TEP1, TERC, TERF2IP, TERT, TF, TFAP2A, TFAP4, TFF1,
TFPI, TFPI2, TFRC, TG, TGFA, TGFB1, TGFB2, TGFB3, TGFBI, TGFBR1, TGFBR2, TGM2, TH, THAP1, THBD, THBS1, THOC1, THPO, THRB, THY1, TICAM2, TIMELESS, TIMP1, TIMP2, TIMP3,
TIRAP, TJP1, TK1, TKTL1, TLE5, TLK1, TLR2, TLR3, TLR4, TLR5, TLR7, TLR8, TLR9, TMEM176A, TMEM176B, TMPO, TMSB4X, TNC, TNF, TNFRSF10B, TNFRSF11B, TNFRSF12A, TNFRSF13B, TNFRSF13C, TNFRSF14,
TNFRSF18, TNFRSF1A, TNFRSF1B, TNFRSF4, TNFRSF6B, TNFRSF8, TNFSF10, TNFSF11, TNFSF12, TNFSF13, TNFSF13B, TNFSF18, TNFSF9, TNN, TNNI1, TNNI3, TNNT1, TNNT2, TOB1, TOP1, TP53, TP63, TP73, TPD52, TPM1,
TPM2, TPM3, TPM4, TPO, TPP1, TPSAB1, TRAF2, TRAF6, TREM1, TREX1, TRIB2, TRPV5, TSHR, TSLP, TSPO, TTR, TUBA1A, TUBB4B, TWIST1, TWIST2, TXN, TXNDC8, TXNIP, TYMP, TYMS,
TYR, UBE2C, UBE3A, UBR5, UCHL1, UCN, UCP2, UCP3, UHRF1, UMOD, UNC45A, UNG, USF1, USF2, UTS2, UTS2B, VAV3, VCAM1, VCAN, VDR, VEGFA, VEGFC, VEGFD, VHL, VIM,
VIP, VKORC1, VNN2, VTCN1, VWF, WASF2, WASF3, WEE1, WFDC2, WLS, WNT1, WNT11, WNT16, WNT3, WNT5A, WNT5B, WT1, WWC1, XBP1, XCL1, XIAP, XIST, XRCC1, XRCC3, XRCC5,
XYLT1, YAP1, YBX1, YWHAG, YWHAQ, YY1, YY1AP1, ZBTB20, ZEB2, ZMYM2, ZNF423
